RNA transport
Homo sapiens, Harmonizome dataset GO Biological Process Annotations 2025

The directed movement of RNA, ribonucleic acids, into, out of or within a cell, or between cells, by means of some agent such as a transporter or pore. (Gene Ontology, GO_0050658)

Link: http://amigo.geneontology.org/amigo/term/GO:0050658
Set type: biological process
Association: gene-biological process associations from curated gene annotations
Measurement: association by literature curation

Genes (44):
- ZFP36L1 (ZFP36 like 1 zinc finger CCCH-type)
- NUP214 (nucleoporin 214)
- FMR1 (fragile X messenger ribonucleoprotein 1)
- RBFOX1 (RNA binding fox-1 homolog 1)
- ALYREF (Aly/REF export factor)
- TSTD1 (thiosulfate sulfurtransferase like domain containing 1)
- CKAP5 (cytoskeleton associated protein 5)
- HNRNPA2B1 (heterogeneous nuclear ribonucleoprotein A2/B1)
- RNASE7 (ribonuclease A family member 7)
- POM121 (POM121 transmembrane nucleoporin)
- SNUPN (snurportin 1)
- NUP155 (nucleoporin 155)
- DDX39B (DExD-box helicase 39B)
- NUP98 (nucleoporin 98 and 96 precursor)
- NUP62 (nucleoporin 62)
- KPNB1 (karyopherin subunit beta 1)
- ARC (activity regulated cytoskeleton associated protein)
- RFTN1 (raftlin, lipid raft linker 1)
- QKI (QKI, KH domain containing RNA binding)
- PNPT1 (polyribonucleotide nucleotidyltransferase 1)
- PEG10 (paternally expressed 10)
- RTRAF (RNA transcription, translation and transport factor)
- TGFBR2 (transforming growth factor beta receptor 2)
- DDX39A (DExD-box helicase 39A)
- RBM33 (RNA binding motif protein 33)
- POM121C (POM121 transmembrane nucleoporin C)
- FXR2 (FMR1 autosomal homolog 2)
- POM121L2 (POM121 transmembrane nucleoporin like 2)
- FLOT1 (flotillin 1)
- ZFP36 (ZFP36 zinc finger CCCH-type)
- KIF5C (kinesin family member 5C)
- NPAP1 (nuclear pore associated protein 1)
- TPR (translocated promoter region, nuclear basket protein)
- NXF2 (nuclear RNA export factor 2)
- ATXN2 (ataxin 2)
- XPO5 (exportin 5)
- NUP153 (nucleoporin 153)
- HNRNPA1 (heterogeneous nuclear ribonucleoprotein A1)
- FXR1 (FMR1 autosomal homolog 1)
- YBX1 (Y-box binding protein 1)
- SIDT1 (SID1 transmembrane family member 1)
- SIDT2 (SID1 transmembrane family member 2)
- NUP188 (nucleoporin 188)
- SLBP (stem-loop histone mRNA binding protein)
